Organism: Xenopus tropicalis
Source: Gene Ontology annotations
Aspect: molecular function
Evidence codes: IBA biological aspect of ancestor

Genes annotated directly (1):
- gckr (glucokinase regulator): enables, IBA

GO term: glucose sensor activity
Binding to and responding, e.g. by conformational change, to changes in the cellular level of glucose.
Identifier: GO:0141089
Synonyms: glucose sensing activity
Parent terms: is a molecular sensor activity
